Signature: nasopharyngeal carcinoma
Species: Homo sapiens
Database: PTMsigDB
Category: disease-associated sites curated by PhosphoSitePlus

Proteins with sites that go up (3):
- EZR (ezrin): T567 up; PMID 25375189
- PDHA1 (pyruvate dehydrogenase E1 subunit alpha 1): S293 up; PMID 30745576
- STAT3 (signal transducer and activator of transcription 3): Y705 up; PMID 33824475

Proteins with sites that go both ways (1):
- DNM1L (dynamin 1L): S616 up; S637 down; PMID 32433544
